# target-directed miRNA degradation

Organism: Mus musculus
Source: Gene Ontology annotations
Aspect: biological process
Evidence codes: IBA biological aspect of ancestor; IEA electronic annotation; IMP mutant phenotype; ISO sequence orthology

The process in which a miRNA is targeted for degradation by a non-coding RNA or mRNA. The binding of an RNA to a target miRNA within a RISC complex results in either ubiquitin-mediated degradation of AGO protein or the displacement of the 3' end of the miRNA, exposing it to nucleases.

Genes annotated directly (5):
- Eloc (elongin C): involved in, IEA; ISO
- Zswim8 (zinc finger SWIM-type containing 8): involved in, ISO
- Elobl (elongin B-like): involved in, IBA; ISO
- Tent2 (terminal nucleotidyltransferase 2): involved in, IMP PMID:29887379
- Elob (elongin B): involved in, IBA; IEA; ISO

Identifier: GO:0140958
Synonyms: target-directed microRNA degradation; TDMD
Parent terms: is a miRNA catabolic process; is a post-transcriptional gene silencing; is a negative regulation of miRNA-mediated gene silencing
